Organism: Xenopus laevis
Source: Xenbase phenotype annotations

Genes whose perturbation gives this phenotype (9):
- cfap298.S (cilia and flagella associated protein 298 S homeolog): mRNA injection PMID:26904945
- hwa.L (huluwa L homeolog): mRNA injection PMID:38968117
- dkk1.L (dickkopf WNT signaling pathway inhibitor 1 L homeolog): mRNA injection PMID:38968117
- cfap298.L (cilia and flagella associated protein 298 L homeolog): mRNA injection PMID:26904945
- szl.S (sizzled S homeolog): morpholino injection PMID:38968117
- edn3.L (endothelin-3 L homeolog): morpholino injection PMID:21538684
- szl.L (sizzled L homeolog): morpholino injection PMID:38968117
- dkk1.S (dickkopf WNT signaling pathway inhibitor 1 S homeolog): mRNA injection PMID:38968117
- edn3.S (endothelin-3 S homeolog): morpholino injection PMID:21538684

Phenotype: absent tail
Absence of tail.
Identifier: XPO:0103315
Synonyms: missing tail
